Gene list: MP_ABNORMAL_PLACENTA_SIZE
Species: Mus musculus
Database: MSigDB 2026.2.Mm, Mammalian Phenotype Ontology
Description: anomaly in the size or shape of the organ of metabolic interchange between fetus and mother
Exact source: MP:0004258

Members (144):
Pgf Notch2 Slc38a4 Egfr Gab1 Mir127 Cxcr4 Phlda2 Ddx3x Fos Cars2 Fgg Pcgf6 Cul4b Ptp4a2 Elp1 Med1 Gjb5 Myh9 Grb10 Hsd17b2 Esx1 Pgp Mthfd2 Fgfr1op2
Ly6e Hgf Shmt2 Piezo1 Map2k1 Ssr1 Braf G6pdx Psph Syde1 Pus3 Itga3 Vps4b Nipbl St14 Aimp2 Chm Utf1 Klb Ada Birc6 Akt1 Gnptab Tyrobp Fryl
Cert1 Dph3 Adar Kcnq1ot1 Ago2 Met Rgcc Tex19.1 Myh10 Nek9 Cox7c H19 Senp2 Nrk Rictor Slc30a9 Med16 Ssr3 Jup Fzr1 Ddx39a Wdcp C3 Rpgrip1l Ankmy2
Gjb3 Dap3 Plac1 Hacd1 Focad Smg9 Meg3 Hdac8 Pon3 Tlk2 Slc7a7 Elavl1 Alkbh1 Sufu Ranbp1 Hcst Brat1 Ghr Arid1a Cbs Npm1 Igf2 Naa10 Bloc1s2 Lepr
Arhgap28 Epcam Ccdc134 Igf2bp1 Hmox1 Amt Stk11 Prl7d1 Adm Anapc15 Rapgef2 Grhl2 Cdkn1c Atp11a Peg10 Cramp1 Nsdhl Pus7 Pdgfra Slc52a3 Igf2r Sfmbt2 Gpc3 Scrib Celf1
Wbp11 Fbxw8 Llgl2 Raf1 Rtl1 Myo18a Fgf15 Ola1 H13 Amot Il5 Mest Zwilch Ern1 Fbxl12 Gjc1 Ehmt2 Plk2 Snx13
